# cranial skeletal system development

Organism: Macaca mulatta
Source: Gene Ontology annotations
Aspect: biological process
Evidence codes: IEA electronic annotation

The process whose specific outcome is the progression of a cranial skeletal system over time, from its formation to the mature structure. The cranial skeletal system is the skeletal subdivision of the head, and includes the skull (cranium plus mandible), pharyngeal and/or hyoid apparatus.

Genes annotated directly: involved in, IEA (13):
- FGFR2 (fibroblast growth factor receptor 2)
- CTNNB1 (catenin beta 1)
- EDNRA (endothelin receptor type A)
- ZIC3 (Zic family member 3)
- CEP55 (centrosomal protein 55)
- GNA11 (G protein subunit alpha 11)
- COLEC10 (collectin subfamily member 10)
- SH3PXD2B (SH3 and PX domains 2B)
- TGFB2 (transforming growth factor beta 2)
- RIC1 (RIC1 homolog, RAB6A GEF complex partner 1)
- FOXE1 (forkhead box E1)
- CHRD (chordin)
- NOG (noggin)

Further genes annotated to more specific terms (13):
- EIF4A3 (eukaryotic translation initiation factor 4A3)
- FREM1 (FRAS1 related extracellular matrix 1)
- HOXA1 (homeobox A1)
- IRX5 (iroquois homeobox 5)
- LHX1 (LIM homeobox 1)
- MEGF8 (multiple EGF like domains 8)
- MTHFD1L (methylenetetrahydrofolate dehydrogenase (NADP+ dependent) 1 like)
- NEUROG1 (neurogenin 1)
- NIPBL (NIPBL cohesin loading factor)
- PDGFRA (platelet derived growth factor receptor alpha)
- RAB23 (RAB23, member RAS oncogene family)
- TGFBR2 (transforming growth factor beta receptor 2)
- TIFAB (TIFA inhibitor)

Identifier: GO:1904888
Parent terms: is a animal gross anatomical part developmental process
Child terms with annotated genes: embryonic cranial skeleton morphogenesis (9); craniofacial suture morphogenesis (5)
